GO term: nuclear migration along microtubule
Species: Dictyostelium discoideum
Database: Gene Ontology annotations
Description: The directed movement of the nucleus along microtubules within the cell, mediated by motor proteins.
Identifier: GO:0030473
Synonyms: microtubule cytoskeleton-dependent nuclear positioning; microtubule cytoskeleton-dependent nucleus positioning; microtubule-dependent nuclear positioning; microtubule-dependent nucleus positioning; microtubule-mediated nuclear migration; nuclear migration, microtubule-mediated
Parent terms: is a nuclear migration; is a organelle transport along microtubule
Aspect: biological process
Evidence codes: IBA biological aspect of ancestor

Genes annotated directly (3):
- arpA (actin related protein 1): involved in, IBA
- DDB_G0292450 (hypothetical protein): involved in, IBA
- dynB (dynactin 50 kDa subunit): involved in, IBA
